Relations of Homo sapiens MBLAC2 in curated interaction databases, through Pathway Commons

MBLAC2 interacts with ACP2 (BioGRID) [PMID 33961781]; ADCY9 (BioGRID) [PMID 33961781]; AGTRAP (IntAct/BioGRID) [PMID 28514442, 33961781]; APBB1 (IntAct) [PMID 24284412]; ASIC1 (BioGRID) [PMID 33961781]; ATP11C (IntAct/BioGRID) [PMID 28514442, 33961781]; BCS1L (IntAct/BioGRID) [PMID 28514442, 33961781]; BLOC1S3 (IntAct/BioGRID) [PMID 28514442, 33961781]; BSPRY (IntAct/BioGRID) [PMID 28514442, 33961781]; BZW2 (BioGRID) [PMID 33961781]; CACNG1 (BioGRID) [PMID 33961781]; CACNG5 (IntAct/BioGRID) [PMID 28514442, 33961781]; CD1B (BioGRID) [PMID 26186194]; CD226 (BioGRID) [PMID 33961781]; CD63 (BioGRID) [PMID 33961781]; CDHR5 (IntAct/BioGRID) [PMID 28514442, 33961781]; CLCN7 (IntAct/BioGRID) [PMID 28514442, 33961781]; CNNM4 (IntAct/BioGRID) [PMID 28514442]; DLK1 (BioGRID) [PMID 26186194, 33961781]; DUSP12 (BioGRID) [PMID 27432908]; DUSP21 (BioGRID) [PMID 27432908]; DUSP6 (BioGRID) [PMID 27432908]; DUSP9 (BioGRID) [PMID 27432908]; EPHA7 (IntAct/BioGRID) [PMID 28514442, 33961781]; F11R (IntAct/BioGRID) [PMID 28514442, 33961781].
MBLAC2 interacts with FAM131B (IntAct/BioGRID) [PMID 28514442, 33961781]; FBRS (IntAct/BioGRID) [PMID 28514442, 33961781]; FLRT3 (IntAct/BioGRID) [PMID 28514442, 33961781]; GJD4 (BioGRID) [PMID 33961781]; GMCL1 (IntAct/BioGRID) [PMID 28514442, 33961781]; GRPR (IntAct/BioGRID) [PMID 28514442, 33961781]; H2AP (BioGRID) [PMID 33961781]; HNRNPL (BioGRID) [PMID 28611215]; IGSF8 (IntAct/BioGRID) [PMID 26186194, 28514442, 33961781]; IL2RA (BioGRID) [PMID 33961781]; MANSC1 (IntAct/BioGRID) [PMID 28514442, 33961781]; MAPT (IntAct) [PMID 35063084]; MARCHF5 (BioGRID) [PMID 34747980]; MINDY2 (IntAct/BioGRID) [PMID 26186194, 28514442, 33961781]; NAP1L5 (BioGRID) [PMID 24981860]; OPCML (IntAct/BioGRID) [PMID 28514442, 33961781]; PBX3 (IntAct/BioGRID) [PMID 32296183]; PCDHGA5 (IntAct/BioGRID) [PMID 28514442, 33961781]; PDPN (BioGRID) [PMID 33961781]; PI4K2A (IntAct/BioGRID) [PMID 28514442, 33961781]; PTP4A1 (IntAct/BioGRID) [PMID 28514442]; RAMP3 (BioGRID) [PMID 33961781]; RNF19B (BioGRID) [PMID 33961781]; SELE (IntAct/BioGRID) [PMID 28514442, 33961781]; SLC39A12 (IntAct/BioGRID) [PMID 28514442, 33961781].
MBLAC2 interacts with SLC5A6 (BioGRID) [PMID 33961781]; SLC9A6 (IntAct/BioGRID) [PMID 28514442, 33961781]; SPCS1 (BioGRID) [PMID 33961781]; STAT3 (IntAct/BioGRID) [PMID 28514442]; STEAP3 (IntAct/BioGRID) [PMID 28514442, 33961781]; TMEM192 (IntAct/BioGRID) [PMID 28514442]; TMEM230 (IntAct/BioGRID) [PMID 28514442, 33961781]; TRIM67 (BioGRID) [PMID 36215168]; TTYH1 (BioGRID) [PMID 33961781]; VAMP4 (IntAct/BioGRID) [PMID 28514442, 33961781]; ZDHHC20 (IntAct/BioGRID) [PMID 28514442, 33961781].